Gene set: LINC01847
Species: Homo sapiens
Database: Enrichr library lncHUB lncRNA Co-Expression
Set type: genes whose expression correlates most with the named gene across public RNA-seq samples
Resource: https://amp.pharm.mssm.edu/lnchub/

Genes (100):
- A1CF (APOBEC1 complementation factor)
- SAA4 (serum amyloid A4, constitutive)
- TTPA (alpha tocopherol transfer protein)
- OR10C1 (olfactory receptor family 10 subfamily C member 1)
- ADH6 (alcohol dehydrogenase 6 (class V))
- SLC10A1 (solute carrier family 10 member 1)
- PECR (peroxisomal trans-2-enoyl-CoA reductase)
- CPN2 (carboxypeptidase N subunit 2)
- USP17L22 (ubiquitin specific peptidase 17 like family member 22)
- USP17L18 (ubiquitin specific peptidase 17 like family member 18)
- LPA (lipoprotein(a))
- TFR2 (transferrin receptor 2)
- SLC27A5 (solute carrier family 27 member 5)
- SLC13A5 (solute carrier family 13 member 5)
- ACOX2 (acyl-CoA oxidase 2)
- SLC22A7 (solute carrier family 22 member 7)
- ADRA1B (adrenoceptor alpha 1B)
- SLC2A2 (solute carrier family 2 member 2)
- F11 (coagulation factor XI)
- GBP7 (guanylate binding protein 7)
- GYS2 (glycogen synthase 2)
- AGXT (alanine--glyoxylate aminotransferase)
- PIPOX (pipecolic acid and sarcosine oxidase)
- ANGPTL3 (angiopoietin like 3)
- ABCG5 (ATP binding cassette subfamily G member 5)
- ABCC6 (ATP binding cassette subfamily C member 6)
- CYP2C9 (cytochrome P450 family 2 subfamily C member 9)
- SLC22A25 (solute carrier family 22 member 25)
- HPX (hemopexin)
- CYP8B1 (cytochrome P450 family 8 subfamily B member 1)
- HAO1 (hydroxyacid oxidase 1)
- INHBC (inhibin subunit beta C)
- ADH4 (alcohol dehydrogenase 4 (class II), pi polypeptide)
- SERPIND1 (serpin family D member 1)
- PFKFB1 (6-phosphofructo-2-kinase/fructose-2,6-biphosphatase 1)
- F12 (coagulation factor XII)
- ABCG8 (ATP binding cassette subfamily G member 8)
- PLG (plasminogen)
- AKR1C8 (aldo-keto reductase family 1 member C8)
- HSD17B13 (hydroxysteroid 17-beta dehydrogenase 13)
- GCKR (glucokinase regulator)
- CYP2C8 (cytochrome P450 family 2 subfamily C member 8)
- FTCD (formimidoyltransferase cyclodeaminase)
- ANG (angiogenin)
- MAT1A (methionine adenosyltransferase 1A)
- APOH (apolipoprotein H)
- CFHR2 (complement factor H related 2)
- SERPINA10 (serpin family A member 10)
- C8A (complement C8 alpha chain)
- PROC (protein C, inactivator of coagulation factors Va and VIIIa)
- F7 (coagulation factor VII)
- SERPINA4 (serpin family A member 4)
- SLCO1B1 (solute carrier organic anion transporter family member 1B1)
- ABCA6 (ATP binding cassette subfamily A member 6)
- USP17L5 (ubiquitin specific peptidase 17 like family member 5)
- AADAC (arylacetamide deacetylase)
- PLGLB2 (plasminogen like B2)
- ALB (albumin)
- ABCB4 (ATP binding cassette subfamily B member 4)
- FMO3 (flavin containing dimethylaniline monoxygenase 3)
- AKR1D1 (aldo-keto reductase family 1 member D1)
- PKLR (pyruvate kinase L/R)
- PAH (phenylalanine hydroxylase)
- KLKB1 (kallikrein B1)
- F2 (coagulation factor II, thrombin)
- MST1 (macrophage stimulating 1)
- MTTP (microsomal triglyceride transfer protein)
- ITIH4 (inter-alpha-trypsin inhibitor heavy chain 4)
- ADH1A (alcohol dehydrogenase 1A (class I), alpha polypeptide)
- ITIH1 (inter-alpha-trypsin inhibitor heavy chain 1)
- RDH16 (retinol dehydrogenase 16)
- HSD17B6 (hydroxysteroid 17-beta dehydrogenase 6)
- PON1 (paraoxonase 1)
- DPYS (dihydropyrimidinase)
- ACOT12 (acyl-CoA thioesterase 12)
- SLC22A1 (solute carrier family 22 member 1)
- UGT2B10 (UDP glucuronosyltransferase family 2 member B10)
- OR6K6 (olfactory receptor family 6 subfamily K member 6)
- C6 (complement C6)
- DAO (D-amino acid oxidase)
- ABCB11 (ATP binding cassette subfamily B member 11)
- AGMO (alkylglycerol monooxygenase)
- APOA5 (apolipoprotein A5)
- SLC38A4 (solute carrier family 38 member 4)
- F9 (coagulation factor IX)
- SLC17A2 (solute carrier family 17 member 2)
- USP17L26 (ubiquitin specific peptidase 17 like family member 26)
- UPB1 (beta-ureidopropionase 1)
- F13B (coagulation factor XIII B chain)
- TLCD4 (TLC domain containing 4)
- PLGLB1 (plasminogen like B1)
- CYP4F2 (cytochrome P450 family 4 subfamily F member 2)
- CPB2 (carboxypeptidase B2)
- LEAP2 (liver enriched antimicrobial peptide 2)
- SARDH (sarcosine dehydrogenase)
- CYP4A22 (cytochrome P450 family 4 subfamily A member 22)
- OR8U3 (olfactory receptor family 8 subfamily U member 3)
- AFM (afamin)
- C8B (complement C8 beta chain)
- ACSM5 (acyl-CoA synthetase medium chain family member 5)
